FOXA1_ENCODE
Homo sapiens, Enrichr library ENCODE and ChEA Consensus TFs from ChIP-X

Set type: target genes near binding peaks of a transcription factor in ChIP experiments

Genes (205):
UBALD2, RIBC2, PLS3, HERPUD1, KRT8, CRY2, DHRS3, ZNF282, MTMR14, PSME4, INTS1, TNFAIP1, TRIB1, LIN54, ITPKC, CYP3A43, RMI2, GATA6, RNF213, ZNF182, CDK12, MAZ, CXCL8, MIR4756, CCNE1,
PNPLA7, IL17F, ESRP2, HEXIM1, ULK1, MACROD1, MANBA, LLGL2, ZNF408, RAPGEF5, SLC11A2, WEE1, SFXN3, LOC100130880, BCL6, C18orf63, KLHL18, SOX12, PDZD7, EXPH5, LCORL, ARHGAP1, FBXL18, TBL1X, UBALD1,
ALDH16A1, NKAPP1, FOS, IKBIP, KLF9, MCM4, WASF2, BAZ2A, NINJ1, TRIM34, SELENBP1, GTF3C2, UHRF2, SYNJ2, DAPK3, GSG1, CITED2, MRPL41, CIMIP2C, ALDH6A1, MAML3, FOXP2, SH3RF1, FOXP1, DHTKD1,
BACH2, ASAH1, KLHL5, ZBTB2, UTP18, ARRDC2, RBFOX2, AP4M1, ETV5, WDR48, MISP, OSR2, XPO7, TRMT61A, MIR3193, HIBADH, JHY, STK35, SLC38A3, ZFX, ARRB2, ANKRD1, HYKK, S100P, HMGB2,
KRT18, PDE1B, EZH1, PRKDC, TMEM205, RNU4ATAC, SPACA5, PPDPF, PSMD7, TDP1, PGC, ING2, DUSP11, STK3, YIPF4, NEDD1, CALD1, EPS8L2, ZBTB10, SELENOP, TSPAN4, IFT20, PAIP2B, EAPP, SLC20A2,
BTD, BLTP3B, PPP1R15A, LIN52, POLR2L, PCNT, PCMTD1, FCHSD2, MDM2, DAGLB, CHIC2, RASA4CP, MTNR1A, TBC1D17, ITGB5, YTHDC1, TMCO4, AFP, MYL12A, LGALS17A, C21orf58, TPRG1L, FCHO2, STAG2, JADE2,
MBTD1, PELI2, SLC35H1, ALDH4A1, LOC647323, FRAT2, LRP10, LOC389247, SIRT4, DUSP6, ZFP36L2, FOXO3, RNF26, NEK7, SMPD3, AKIRIN1, EFCAB11, SMC1B, TFAP4, ENOX2, KIF9, ZFAND3, RAPGEF3, BTG1, APAF1,
FRAT1, WDR74, ZFP62, ELOF1, CBLL1, ELK3, MBP, LINC00111, NBR1, NKAP, ZBTB42, OGA, MSH2, PCNP, KIAA0408, PIH1D1, HES1, NEDD4L, TCP11L2, FAM53C, AKT1S1, HBP1, RPL7L1, CNOT6, MCM7,
LSR, ZSWIM4, TANK, LINC00222, HACL1
